# synaptic assembly at neuromuscular junction

Organism: Canis lupus familiaris
Source: Gene Ontology annotations
Aspect: biological process
Evidence codes: IBA biological aspect of ancestor; IEA electronic annotation

The assembly of a synapse at a neuromuscular junction.

Genes annotated directly (3):
- EFHC2 (EF-hand domain containing 2): involved in, IBA
- DAG1 (dystroglycan 1): involved in, IEA
- LRP4 (LDL receptor related protein 4): involved in, IEA

Identifier: GO:0051124
Parent terms: is a synapse assembly; is a neuromuscular junction development; is a developmental growth
